# regulation of progesterone biosynthetic process

Organism: Rattus norvegicus
Source: Gene Ontology annotations
Aspect: biological process
Evidence codes: IDA direct assay; ISO sequence orthology; ISS sequence or structural similarity

Any process that modulates the frequency, rate or extent of progesterone biosynthetic process.

Genes annotated directly (4):
- Dgkq (diacylglycerol kinase, theta): involved in, ISO
- Egr1 (early growth response 1): involved in, ISS; ISO
- Mir125a (microRNA 125a): involved in, IDA PMID:23045399
- Mir455 (microRNA 455): involved in, IDA PMID:23045399

Further genes annotated to more specific terms (2):
- Ppargc1a (PPARG coactivator 1 alpha)
- Prl (prolactin)

Identifier: GO:2000182
Synonyms: regulation of progesterone anabolism; regulation of progesterone biosynthesis; regulation of progesterone formation; regulation of progesterone synthesis
Parent terms: is a regulation of ketone biosynthetic process; is a regulation of hormone biosynthetic process; is a regulation of steroid biosynthetic process
Regulates: regulates progesterone biosynthetic process
Child terms with annotated genes: negative regulation of progesterone biosynthetic process (1); positive regulation of progesterone biosynthetic process (1)
